GO term: metanephric glomerular mesangial cell development
Species: Canis lupus familiaris
Database: Gene Ontology annotations
Description: The process whose specific outcome is the progression of a glomerular mesangial cell in the metanephros over time, from its formation to the mature structure.
Identifier: GO:0072255
Parent terms: is a glomerular mesangial cell development; part of metanephric glomerular mesangial cell differentiation
Aspect: biological process
Evidence codes: ISS sequence or structural similarity

Genes annotated directly (1):
- PDGFB (platelet derived growth factor subunit B): involved in, ISS
